# sialic acid binding

Organism: Macaca mulatta
Source: Gene Ontology annotations
Aspect: molecular function
Evidence codes: IBA biological aspect of ancestor; IEA electronic annotation

Binding to a sialic acid, a N- or O- substituted derivative of neuraminic acid, a nine carbon monosaccharide. Sialic acids often occur in polysaccharides, glycoproteins, and glycolipids in animals and bacteria.

Genes annotated directly (2):
- ADIPOQ (adiponectin, C1Q and collagen domain containing): enables, IEA
- LOC712405: enables, IEA

Genes annotated directly: enables, IBA; IEA (5):
CD22, CD33, LOC719831, SELE, SELP

Genes annotated directly: enables, IBA (6):
- IGLON5 (IgLON family member 5)
- SELL (selectin L)
- SIGLEC10 (sialic acid binding Ig like lectin 10)
- SIGLEC16 (sialic acid binding Ig like lectin 16)
- SIGLEC5 (sialic acid binding Ig like lectin 5)
- SIGLEC6 (sialic acid binding Ig like lectin 6)

Identifier: GO:0033691
Parent terms: is a carboxylic acid binding; is a carbohydrate derivative binding
